Organism: Homo sapiens
Source: KEA3, Cheng.PPI library
Content: binding partners compiled by Cheng and colleagues

Interacting proteins (47):
- RPL18A (ribosomal protein L18a)
- HSP90AA1 (heat shock protein 90 alpha family class A member 1)
- WWP2 (WW domain containing E3 ubiquitin protein ligase 2)
- CSPG4 (chondroitin sulfate proteoglycan 4)
- WAS (WASP actin nucleation promoting factor)
- PDGFRB (platelet derived growth factor receptor beta)
- FABP4 (fatty acid binding protein 4)
- ALK (ALK receptor tyrosine kinase)
- ARSL (arylsulfatase L)
- SRC (SRC proto-oncogene, non-receptor tyrosine kinase)
- SYNJ1 (synaptojanin 1)
- BAG3 (BAG cochaperone 3)
- RASGEF1C (RasGEF domain family member 1C)
- SNX9 (sorting nexin 9)
- KAT8 (lysine acetyltransferase 8)
- GP1BB (glycoprotein Ib platelet subunit beta)
- MERTK (MER proto-oncogene, tyrosine kinase)
- MAGI3 (membrane associated guanylate kinase, WW and PDZ domain containing 3)
- CRK (CRK proto-oncogene, adaptor protein)
- NEDD4L (NEDD4 like E3 ubiquitin protein ligase)
- HSH2D (hematopoietic SH2 domain containing)
- VTI1B (vesicle transport through interaction with t-SNAREs 1B)
- PAK2 (p21 (RAC1) activated kinase 2)
- MCF2 (MCF.2 cell line derived transforming sequence)
- KAT5 (lysine acetyltransferase 5)
- EEA1 (early endosome antigen 1)
- ITFG2 (integrin alpha FG-GAP repeat containing 2)
- NEDD4 (NEDD4 E3 ubiquitin protein ligase)
- FYN (FYN proto-oncogene, Src family tyrosine kinase)
- NCK1 (NCK adaptor protein 1)
- GRB2 (growth factor receptor bound protein 2)
- PTPRJ (protein tyrosine phosphatase receptor type J)
- PTPN12 (protein tyrosine phosphatase non-receptor type 12)
- AXL (AXL receptor tyrosine kinase)
- SIAH1 (siah E3 ubiquitin protein ligase 1)
- SCN9A (sodium voltage-gated channel alpha subunit 9)
- SRSF5 (serine and arginine rich splicing factor 5)
- NPHP1 (nephrocystin 1)
- SEZ6 (seizure related 6 homolog)
- SMURF1 (SMAD specific E3 ubiquitin protein ligase 1)
- CLTC (clathrin heavy chain)
- PTPRC (protein tyrosine phosphatase receptor type C)
- EGFR (epidermal growth factor receptor)
- WWOX (WW domain containing oxidoreductase)
- CDC42 (cell division cycle 42)
- RASGRF1 (Ras protein specific guanine nucleotide releasing factor 1)
- HECW1 (HECT, C2 and WW domain containing E3 ubiquitin protein ligase 1)

Kinase: TNK2 (tyrosine kinase non receptor 2)
